microRNA set: positive regulation of Wnt signaling pathway by BMP signaling pathway (GO:0060804)
Species: Mus musculus
Database: miEAA, GO Annotations indirect mature

microRNAs (9):
mmu-miR-129-5p mmu-miR-27a-3p mmu-miR-362-5p mmu-miR-9-5p mmu-miR-1897-5p mmu-miR-687 mmu-miR-378b mmu-miR-541-5p mmu-miR-501-5p
